Mandibuloacral dysplasia with type A lipodystrophy
Homo sapiens, Orphanet rare diseases and associated genes

Identifier: ORPHA:90153
Parent terms: is a Mandibuloacral dysplasia; is a Laminopathy with lipodystrophy

Associated genes (1):
- LMNA (lamin A/C): disease-causing germline mutation(s), PMID:12075506
